Organism: Rattus norvegicus
Source: Gene Ontology annotations
Aspect: molecular function
Evidence codes: IEA electronic annotation; ISO sequence orthology

Genes annotated directly (2):
- Hirip3 (HIRA interacting protein 3): enables, IEA; ISO
- Supt16h (SPT16 homolog, facilitates chromatin remodeling subunit): enables, IEA; ISO

GO term: H2A-H2B histone complex chaperone activity
A histone chaperone that carries a H2A-H2B histone complex.
Identifier: GO:0000511
Synonyms: H2A-H2B histone carrier activity
Parent terms: is a histone chaperone activity
